autosomal recessive limb-girdle muscular dystrophy type 2G
Danio rerio, Alliance of Genome Resources disease annotations

An autosomal recessive limb-girdle muscular dystrophy that has material basis in mutation in the gene encoding telethonin (TCAP).

Identifier: DOID:0110281
Synonyms: LGMD2G; limb-girdle muscular dystrophy due to telethonin deficiency; muscular dystrophy, limb-girdle, type 2G
Parent terms: is a autosomal recessive limb-girdle muscular dystrophy
Evidence codes: IEA electronic annotation

Associated genes (2):
- tcap (titin-cap (telethonin)): implicated via orthology, IEA based on TCAP (Hsa)
- zmp:0000000930 (zmp:0000000930): implicated via orthology, IEA based on TCAP (Hsa), Tcap (Mmu)
